# PSMD11

Organism: Homo sapiens
Source: Enrichr library Enrichr Submissions TF-Gene Coocurrence
Set type: genes that most often occur with a transcription factor in gene lists submitted by users
Resource: http://amp.pharm.mssm.edu/Enrichr

Genes (299):
AARS1, ACLY, ACTB, ACTG1, ACTN4, ACTR3, ALDOA, ANXA2, ARF4, ATP1A1, ATP2A2, ATP5F1A, ATP5F1B, ATP5F1C, AURKB, BHLHE40, BUB3, C1QBP, CACYBP, CALR, CANX, CCT2, CCT3, CCT4, CCT5,
CCT6A, CCT7, CCT8, CDC20, CDK1, CFL1, CLTC, CSDE1, CSE1L, CTDSP2, CTNNB1, CTPS1, CYCS, DDOST, DDR2, DDX1, DDX21, DDX3X, DDX5, DHX15, DHX9, DKC1, DNAJA1, DYNC1H1, EEF1A1,
EEF1D, EEF1G, EEF2, EIF1, EIF2S1, EIF2S2, EIF3A, EIF3B, EIF3I, EIF4A1, EIF4A2, EIF4A3, EIF4G1, EIF4G2, EIF5, EIF5A, ENO1, EPRS1, ETF1, FEN1, FKBP4, FTH1, G3BP1, GAPDH, GARS1,
GDI2, GPI, GTPBP4, H2AZ1, HMGB1, HNRNPA1, HNRNPA2B1, HNRNPAB, HNRNPC, HNRNPD, HNRNPF, HNRNPH1, HNRNPK, HNRNPM, HNRNPU, HOOK2, HSP90AA1, HSP90AB1, HSP90B1, HSPA4, HSPA5, HSPA8, HSPA9, HSPB1, HSPD1,
HSPE1, HSPH1, IARS1, ILF2, ILF3, IPO5, KARS1, KPNA2, KPNB1, LDHA, LMNB1, LRRC59, MAT2A, MCM2, MCM3, MCM4, MCM6, MCM7, MDH2, MRPS12, MRPS7, MTHFD1, MYH9, NACA, NAP1L1,
NARS1, NCOA3, NME1, NOLC1, NONO, NOP56, NOP58, NPM1, NUCLEOLIN, P4HB, PA2G4, PABPC1, PAICS, PARK7, PARP1, PCBP1, PCBP2, PCNA, PDIA3, PDIA6, PFN1, PGAM1, PGD, PGK1, PHB1,
PHB2, PITRM1, PKM, POLR1B, POLR1G, PPA1, PPIA, PPP2R1A, PRDX1, PRDX6, PRMT1, PRNP, PRPF19, PSMA1, PSMA2, PSMA3, PSMA4, PSMA5, PSMA6, PSMA7, PSMB1, PSMB2, PSMB3, PSMB4, PSMB5,
PSMB6, PSMB7, PSMC1, PSMC2, PSMC3, PSMC4, PSMC5, PSMC6, PSMD1, PSMD12, PSMD13, PSMD14, PSMD2, PSMD3, PSMD4, PSMD6, PSMD7, PSMD8, PSME3, PTBP1, PTGES3, RAC1, RACK1, RAN, RANBP1,
RARS1, RHOA, RPL10A, RPL11, RPL12, RPL13, RPL13A, RPL14, RPL18, RPL19, RPL23, RPL24, RPL27, RPL3, RPL31, RPL4, RPL5, RPL6, RPL7, RPL7A, RPL8, RPLP0, RPN2, RPS10, RPS11,
RPS13, RPS14, RPS15A, RPS16, RPS18, RPS19, RPS2, RPS20, RPS24, RPS27A, RPS3, RPS5, RPS6, RPS8, RPS9, RPSA, RRM2, RTN4, RUVBL1, RUVBL2, SERBP1, SET, SFPQ, SKP1, SLC25A3,
SLC25A5, SLC3A2, SNRPA1, SNRPB, SNRPD1, SOD1, SQSTM1, SRSF1, SRSF2, SRSF3, SRSF7, SSRP1, STIP1, STRAP, SYNCRIP, TARS1, TCP1, TFRC, TMPO, TOP1, TOP2A, TPI1, TPM3, TRAF3, TRIM28,
TUBA1A, TUBA1B, TUBA1C, TUBA4A, TUBB, TUBB4B, TXNRD1, UBA1, UBC, UBE2N, VCP, VDAC1, VDAC2, VIM, XPO1, XRCC5, XRCC6, YBX1, YWHAB, YWHAE, YWHAG, YWHAH, YWHAQ, YWHAZ
